microRNA set: class I DNA-(apurinic or apyrimidinic site) endonuclease activity
Species: Homo sapiens
Database: miEAA, miRPathDB GO Molecular function mature

microRNAs (1):
hsa-miR-6824-5p
